6-phosphofructo-2-kinase activity
Nakaseomyces glabratus CBS 138, Gene Ontology annotations

Catalysis of the reaction: beta-D-fructose 6-phosphate + ATP = beta-D-fructose 2,6-bisphosphate + ADP + 2 H+.

Identifier: GO:0003873
Parent terms: is a phosphofructokinase activity
Aspect: molecular function
Evidence codes: IEA electronic annotation

Genes annotated directly: enables, IEA (4):
- CAGL0D01100g
- CAGL0E01529g
- CAGL0G01100g
- FBP26 (fructose-2,6-bisphosphatase)
